Disease: autosomal dominant nonsyndromic deafness 82
Species: Homo sapiens
Database: Alliance of Genome Resources disease annotations
Description: An autosomal dominant nonsyndromic deafness characterized by onset of rapidly progressive bilateral sensorineural hearing loss usually early in the first decade that has material basis in heterozygous mutation in the ATP2B2 gene on chromosome 3p25.1.
Identifier: DOID:0070603
Synonyms: ATP2B2-RELATED PROGRESSIVE HEARING IMPAIRMENT; autosomal dominant deafness 82; DFNA82; HEARING LOSS, AUTOSOMAL DOMINANT 82
Parent terms: is a autosomal dominant nonsyndromic deafness
Evidence codes: IAGP association of genotype and phenotype

Associated genes (1):
- ATP2B2 (ATPase plasma membrane Ca2+ transporting 2): implicated, IAGP
